# PMC10291819-13287 2023 3380 MOESM9 ESM.pdf-11-POU2F2 POU2F2

Organism: Homo sapiens
Source: Enrichr library Rummagene transcription factors
Set type: gene sets mined from supplementary tables of open-access papers
Resource: https://rummagene.com/

Genes (33):
- TYRP1 (tyrosinase related protein 1)
- CHN2 (chimerin 2)
- MOCOS (molybdenum cofactor sulfurase)
- STRA6 (signaling receptor and transporter of retinol STRA6)
- COLEC11 (collectin subfamily member 11)
- ETV4 (ETS variant transcription factor 4)
- FLNC (filamin C)
- VWF (von Willebrand factor)
- RAB39B (RAB39B, member RAS oncogene family)
- CCDC8 (coiled-coil domain containing 8 subunit of 3M complex)
- GATA6 (GATA binding protein 6)
- DOCK11 (dedicator of cytokinesis 11)
- PCK2 (phosphoenolpyruvate carboxykinase 2, mitochondrial)
- BCAT1 (branched chain amino acid transaminase 1)
- GCH1 (GTP cyclohydrolase 1)
- VLDLR (very low density lipoprotein receptor)
- ACAT2 (acetyl-CoA acetyltransferase 2)
- CTH (cystathionine gamma-lyase)
- RTL9 (retrotransposon Gag like 9)
- HMGCS1 (3-hydroxy-3-methylglutaryl-CoA synthase 1)
- TRHDE (thyrotropin releasing hormone degrading enzyme)
- HS3ST3B1 (heparan sulfate-glucosamine 3-sulfotransferase 3B1)
- SPHK1 (sphingosine kinase 1)
- G0S2 (G0/G1 switch 2)
- TSHZ2 (teashirt zinc finger homeobox 2)
- RAMP2 (receptor activity modifying protein 2)
- FRMPD4 (FERM and PDZ domain containing 4)
- GIPC3 (GIPC PDZ domain containing family member 3)
- FRMPD1 (FERM and PDZ domain containing 1)
- CDH13 (cadherin 13)
- SLCO5A1 (solute carrier organic anion transporter family member 5A1)
- MSMO1 (methylsterol monooxygenase 1)
- FLRT2 (fibronectin leucine rich transmembrane protein 2)

Study: PMC10291819
